Organism: Rattus norvegicus
Source: miEAA, GO Annotations indirect mature

microRNAs (3):
- rno-miR-221-3p
- rno-miR-222-3p
- rno-miR-24-3p

microRNA set: positive regulation of lymphocyte apoptotic process (GO:0070230)
